# cerebral arteriopathy, autosomal dominant, with subcortical infarcts and leukoencephalopathy, type 1

Organism: Homo sapiens
Source: GenCC gene-disease validity submissions

Genes (1):
- NOTCH3 (notch receptor 3): moderate (autosomal recessive, Ambry Genetics); strong (autosomal dominant, Genomics England PanelApp); strong (autosomal dominant, Labcorp Genetics (formerly Invitae)) PMID:11486103 PMID:11571335; definitive (autosomal dominant, Laboratory for Molecular Medicine); 2 more

Identifier: MONDO:0000914
